microRNA set: succinate dehydrogenase (ubiquinone) activity (GO:0008177)
Species: Homo sapiens
Database: miEAA, GO Annotations indirect mature

microRNAs (34):
hsa-miR-1250-3p, hsa-miR-374b-5p, hsa-miR-4752, hsa-miR-210-3p, hsa-miR-6875-3p, hsa-miR-6833-5p, hsa-miR-384, hsa-miR-17-5p, hsa-miR-760, hsa-miR-1303, hsa-miR-556-5p, hsa-miR-147b-3p, hsa-miR-4517, hsa-miR-5571-3p, hsa-miR-7975, hsa-miR-3159, hsa-miR-610, hsa-miR-3138, hsa-miR-4289, hsa-miR-5583-3p, hsa-miR-4800-5p, hsa-miR-5692c, hsa-miR-130a-5p, hsa-miR-374a-5p, hsa-miR-23b-3p,
hsa-miR-31-3p, hsa-miR-369-3p, hsa-miR-5680, hsa-miR-23c, hsa-miR-5692b, hsa-miR-222-3p, hsa-miR-106a-5p, hsa-miR-23a-3p, hsa-miR-6083
